AMP-dependent synthetase/ligase
Homo sapiens, Harmonizome dataset InterPro Predicted Protein Domain Annotations

Link: https://www.ebi.ac.uk/interpro/entry/IPR000873
Set type: protein domain
Association: protein-protein domain associations by sequence similarity to domain signatures
Measurement: association by computational motif search

Genes (30):
ACSF2, AASDH, AACS, SLC27A5, ACSF3, SLC27A3, DIP2A, ACSM1, ACSL5, ACSL6, ACSL4, ACSL3, ACSM5, DIP2B, ACSM2A, ACSL1, SLC27A4, ACSM3, ACSBG2, ACSS1, ACSM2B, ACSM4, ACSBG1, ACSS2, SLC27A2,
SLC27A1, ACSM6, ACSS3, SLC27A6, DIP2C
